Organism: Mus musculus
Source: Mouse Genome Informatics, Mammalian Phenotype annotations of single-gene genotypes

Genes whose perturbation gives this phenotype (1):
- Trp73 (transformation related protein 73): Trp73<tm1Fmc>/Trp73<tm1Fmc> PMID:10716451

Phenotype: abnormal cerebrospinal fluid production
anomaly in the normal output of the fluid that fills the ventricles and other cavities of the brain and spinal cord
Identifier: MP:0001911
Parent terms: is a abnormal cerebrospinal fluid physiology
